Organism: Homo sapiens
Source: Harmonizome dataset GO Biological Process Annotations
Set type: biological process
Association: gene-biological process associations from curated gene annotations
Measurement: association by literature curation

Genes (17):
- AXIN1 (axin 1)
- BMP7 (bone morphogenetic protein 7)
- CAB39 (calcium binding protein 39)
- CEMIP (cell migration inducing hyaluronidase 1)
- CHI3L1 (chitinase 3 like 1)
- EGF (epidermal growth factor)
- GCG (glucagon)
- GSK3A (glycogen synthase kinase 3 alpha)
- GSK3B (glycogen synthase kinase 3 beta)
- MAPK1 (mitogen-activated protein kinase 1)
- PHIP (PHIP subunit of CUL4-Ring ligase complex)
- PLK1 (polo like kinase 1)
- PRKAG2 (protein kinase AMP-activated non-catalytic subunit gamma 2)
- RIPK2 (receptor interacting serine/threonine kinase 2)
- TGFB1 (transforming growth factor beta 1)
- WNK3 (WNK lysine deficient protein kinase 3)
- WNT5A (Wnt family member 5A)

Gene list: positive regulation of peptidyl-threonine phosphorylation
Any process that increases the frequency, rate or extent of peptidyl-threonine phosphorylation. Peptidyl-threonine phosphorylation is the phosphorylation of peptidyl-threonine to form peptidyl-O-phospho-L-threonine. (Gene Ontology, GO_0010800)
Link: http://amigo.geneontology.org/amigo/term/GO:0010800
